Organism: Mus musculus
Source: Gene Ontology annotations
Aspect: biological process
Evidence codes: IGI genetic interaction

Genes annotated directly (2):
- Tlr4 (toll-like receptor 4): acts upstream of or within, IGI with Gusb PMID:20018674
- Gusb (glucuronidase, beta): acts upstream of or within, IGI with Tlr4 PMID:20018674

Further genes annotated to more specific terms (2):
- Stc1 (stanniocalcin 1)
- Matn1 (matrilin 1, cartilage matrix protein)

GO term: growth plate cartilage morphogenesis
The process in which the anatomical structures of growth plate cartilage are generated and organized.
Identifier: GO:0003422
Parent terms: is a cartilage morphogenesis; part of growth plate cartilage development
Child terms with annotated genes: growth plate cartilage axis specification (1); growth plate cartilage chondrocyte morphogenesis (1)
